# Hypopigmentation of hair

Organism: Homo sapiens
Source: Human Phenotype Ontology gene annotations

Genes with this phenotype in their diseases (43):
- NDN (necdin, MAGE family member): Prader-Willi syndrome due to maternal uniparental disomy of chromosome 15 (ORPHA:98754, very rare); Prader-Willi syndrome due to paternal deletion of 15q11q13 type 2 (ORPHA:177904, frequent); Prader-Willi syndrome due to paternal deletion of 15q11q13 type 1 (ORPHA:177901, frequent); 1 more
- LAMTOR2 (late endosomal/lysosomal adaptor, MAPK and MTOR activator 2): Primary immunodeficiency syndrome due to P14/LAMTOR2 deficiency (ORPHA:90023, very frequent)
- FGFR3 (fibroblast growth factor receptor 3): Muenke syndrome (ORPHA:53271, occasional)
- CLCN7 (Cl-/H+ antiporter 7): hypopigmentation, organomegaly, and delayed myelination and development (OMIM:618541, 2/2)
- ATP10A (ATPase phospholipid transporting 10A (putative)): Angelman syndrome due to imprinting defect in 15q11-q13 (ORPHA:411515, frequent)
- MITF (melanocyte inducing transcription factor): Waardenburg-Shah syndrome (ORPHA:897, very frequent); Waardenburg syndrome type 2 (ORPHA:895, very frequent); Tietz syndrome (ORPHA:42665, very frequent)
- SLC45A2 (solute carrier family 45 member 2): oculocutaneous albinism type 4 (OMIM:606574); Oculocutaneous albinism type 4 (ORPHA:79435, frequent)
- TYR (tyrosinase): oculocutaneous albinism type 1B (OMIM:606952); oculocutaneous albinism type 1A (OMIM:203100); Waardenburg syndrome type 2 (ORPHA:895, very frequent); 2 more
- SKIC3 (SKI3 subunit of superkiller complex): Trichohepatoenteric syndrome (ORPHA:84064, frequent)
- MYO5A (myosin VA): Neuroectodermal melanolysosomal disease (ORPHA:33445, very frequent); Griscelli syndrome type 3 (ORPHA:79478, very frequent)
- LPAR6 (lysophosphatidic acid receptor 6): Woolly hair (ORPHA:170, frequent)
- EPG5 (ectopic P-granules 5 autophagy tethering factor): Vici syndrome (OMIM:242840, 26/27); neurodevelopmental disorder with parkinsonism or other movement abnormalities (OMIM:621506, 1/19)
- UBE3A (ubiquitin protein ligase E3A): Angelman syndrome due to maternal 15q11q13 deletion (ORPHA:98794, frequent); Angelman syndrome due to paternal uniparental disomy of chromosome 15 (ORPHA:98795, frequent); Angelman syndrome due to a point mutation (ORPHA:411511, frequent); 1 more
- LYST (lysosomal trafficking regulator): Chediak-Higashi syndrome (OMIM:214500, 8/8); Chédiak-Higashi syndrome (ORPHA:167, frequent)
- PAX3 (paired box 3): Waardenburg syndrome type 1 (ORPHA:894, very frequent)
- KIT (KIT proto-oncogene, receptor tyrosine kinase): Piebaldism (ORPHA:2884, very frequent)
- EDN3 (endothelin 3): Waardenburg-Shah syndrome (ORPHA:897, very frequent)
- DCT (dopachrome tautomerase): oculocutaneous albinism type 8 (OMIM:619165, 2/2)
- KRT25 (keratin 25): Woolly hair (ORPHA:170, frequent)
- SNAI2 (snail family transcriptional repressor 2): Piebaldism (ORPHA:2884, very frequent); Waardenburg syndrome type 2 (ORPHA:895, very frequent)
- CTNS (cystinosin, lysosomal cystine transporter): nephropathic cystinosis (OMIM:219800, 2/2)
- KITLG (KIT ligand): Waardenburg syndrome type 2 (ORPHA:895, very frequent)
- RAB27A (RAB27A, member RAS oncogene family): Griscelli syndrome type 2 (ORPHA:79477, very frequent)
- MLPH (melanophilin): Griscelli syndrome type 3 (ORPHA:79478, very frequent)
- SKIC2 (SKI2 subunit of superkiller complex): Trichohepatoenteric syndrome (ORPHA:84064, frequent)
- SOX10 (SRY-box transcription factor 10): Waardenburg-Shah syndrome (ORPHA:897, very frequent); Waardenburg syndrome type 2 (ORPHA:895, very frequent); Peripheral demyelinating neuropathy-central dysmyelinating leukodystrophy-Waardenburg syndrome-Hirschsprung disease (ORPHA:163746, frequent)
- KRT74 (keratin 74): Woolly hair (ORPHA:170, frequent)
- MAGEL2 (MAGE family member L2): Prader-Willi syndrome due to maternal uniparental disomy of chromosome 15 (ORPHA:98754, very rare); Prader-Willi syndrome due to paternal deletion of 15q11q13 type 2 (ORPHA:177904, frequent); Prader-Willi syndrome due to paternal deletion of 15q11q13 type 1 (ORPHA:177901, frequent); 2 more
- MC1R (melanocortin 1 receptor): oculocutaneous albinism type 2 (OMIM:203200); Oculocutaneous albinism type 2 (ORPHA:79432, frequent)
- GJB6 (gap junction protein beta 6): Hidrotic ectodermal dysplasia (ORPHA:189, occasional)
- LRPPRC (leucine rich pentatricopeptide repeat containing): Congenital lactic acidosis, Saguenay-Lac-Saint-Jean type (ORPHA:70472, occasional)
- ATP7A (ATPase copper transporting alpha): Menkes disease (ORPHA:565, very frequent)
- ZNF699 (zinc finger protein 699): DEGCAGS syndrome (OMIM:619488, 2/13)
- OCA2 (OCA2 melanosomal transmembrane protein): Prader-Willi syndrome due to maternal uniparental disomy of chromosome 15 (ORPHA:98754, very rare); Angelman syndrome due to maternal 15q11q13 deletion (ORPHA:98794, frequent); Prader-Willi syndrome due to paternal deletion of 15q11q13 type 2 (ORPHA:177904, frequent); 3 more
- KRT71 (keratin 71): Woolly hair (ORPHA:170, frequent)
- EDNRB (endothelin receptor type B): Waardenburg-Shah syndrome (ORPHA:897, very frequent); Waardenburg syndrome type 2 (ORPHA:895, very frequent)
- LIPH (lipase H): Woolly hair (ORPHA:170, frequent)
- DHCR7 (7-dehydrocholesterol reductase): Smith-Lemli-Opitz syndrome (ORPHA:818, occasional)
- ATM (ATM serine/threonine kinase): Ataxia-telangiectasia (ORPHA:100, frequent)
- SIM1 (SIM bHLH transcription factor 1): SIM1-related Prader-Willi-like syndrome (ORPHA:398079, occasional)
- HPS1 (HPS1 biogenesis of lysosomal organelles complex 3 subunit 1): Hermansky-Pudlak syndrome 1 (OMIM:203300, 3/3)
- HPS3 (HPS3 biogenesis of lysosomal organelles complex 2 subunit 1): Hermansky-Pudlak syndrome 3 (OMIM:614072)
- SNRPN (small nuclear ribonucleoprotein polypeptide N): Prader-Willi syndrome due to maternal uniparental disomy of chromosome 15 (ORPHA:98754, very rare); Prader-Willi syndrome due to paternal deletion of 15q11q13 type 2 (ORPHA:177904, frequent); Prader-Willi syndrome due to paternal deletion of 15q11q13 type 1 (ORPHA:177901, frequent); 3 more

Further genes annotated to more specific terms (55):
- ABCA2 (ATP binding cassette subfamily A member 2)
- ACD (ACD shelterin complex subunit and telomerase recruitment factor)
- AP3B1 (adaptor related protein complex 3 subunit beta 1)
- AP3D1 (adaptor related protein complex 3 subunit delta 1)
- BLOC1S3 (biogenesis of lysosomal organelles complex 1 subunit 3)
- BLOC1S5 (biogenesis of lysosomal organelles complex 1 subunit 5)
- CHN1 (chimerin 1)
- CTC1 (CST telomere replication complex component 1)
- DKC1 (dyskerin pseudouridine synthase 1)
- DPP9 (dipeptidyl peptidase 9)
- DSTYK (dual serine/threonine and tyrosine protein kinase)
- DTNBP1 (dystrobrevin binding protein 1)
- FAS (Fas cell surface death receptor)
- GNPTAB (N-acetylglucosamine-1-phosphate transferase subunits alpha and beta)
- HLA-DRB1 (major histocompatibility complex, class II, DR beta 1)
- HPS4 (HPS4 biogenesis of lysosomal organelles complex 3 subunit 2)
- HPS5 (HPS5 biogenesis of lysosomal organelles complex 2 subunit 2)
- HPS6 (HPS6 biogenesis of lysosomal organelles complex 2 subunit 3)
- HRAS (HRas proto-oncogene, GTPase)
- IFT140 (intraflagellar transport 140)
- KANSL1 (KAT8 regulatory NSL complex subunit 1)
- LMNA (lamin A/C)
- LRMDA (leucine rich melanocyte differentiation associated)
- MAFB (MAF bZIP transcription factor B)
- MOGS (mannosyl-oligosaccharide glucosidase)
- NHP2 (NHP2 ribonucleoprotein)
- NOP10 (NOP10 ribonucleoprotein)
- NPM1 (nucleophosmin 1)
- PADI3 (peptidyl arginine deiminase 3)
- PAH (phenylalanine hydroxylase)
- PARN (poly(A)-specific ribonuclease)
- PDE4D (phosphodiesterase 4D)
- PEPD (peptidase D)
- PIGN (phosphatidylinositol glycan anchor biosynthesis class N)
- PTPN22 (protein tyrosine phosphatase non-receptor type 22)
- RMRP (RNA component of mitochondrial RNA processing endoribonuclease)
- RTEL1 (regulator of telomere elongation helicase 1)
- SALL4 (spalt like transcription factor 4)
- SLC17A5 (solute carrier family 17 member 5)
- SLC24A5 (solute carrier family 24 member 5)
- TAFAZZIN (tafazzin, phospholipid-lysophospholipid transacylase)
- TERC (telomerase RNA component)
- TERT (telomerase reverse transcriptase)
- TFAP2A (transcription factor AP-2 alpha)
- TGM3 (transglutaminase 3)
- TINF2 (TERF1 interacting nuclear factor 2)
- TMCO1 (transmembrane and coiled-coil domains 1)
- TP63 (tumor protein p63)
- TYMS (thymidylate synthetase)
- TYRP1 (tyrosinase related protein 1)
- UBR1 (ubiquitin protein ligase E3 component n-recognin 1)
- USB1 (U6 snRNA biogenesis phosphodiesterase 1)
- WRAP53 (WD repeat containing antisense to TP53)
- WRN (WRN RecQ like helicase)
- ZFX (zinc finger protein X-linked)

Identifier: HP:0005599
Synonyms: Hair hypopigmentation; Loss of hair color; Loss of hair colour
Parent terms: is a Abnormality of hair pigmentation
Child terms with annotated genes: Albinism (19); Generalized hypopigmentation of hair (49); Patchy hypopigmentation of hair (22)
